Gene set: PMC5161687-NIHMS805890-supplement-supp table2.xlsx-Table3c - TF UP-Unnamed 6
Species: Homo sapiens
Database: Enrichr library Rummagene signatures
Study: PMC5161687
Set type: gene sets mined from supplementary tables of open-access papers
Resource: https://rummagene.com/

Labelled up (13):
- CEBPA (CCAAT enhancer binding protein alpha)
- CEBPB (CCAAT enhancer binding protein beta)
- FOXO3 (forkhead box O3)
- HNF1A (HNF1 homeobox A)
- KMT2D (lysine methyltransferase 2D)
- LHX1 (LIM homeobox 1)
- NFE2L2 (NFE2 like bZIP transcription factor 2)
- NRIP1 (nuclear receptor interacting protein 1)
- PAX7 (paired box 7)
- PPARGC1A (PPARG coactivator 1 alpha)
- SMARCB1 (SWI/SNF related BAF chromatin remodeling complex subunit B1)
- TP63 (tumor protein p63)
- TP73 (tumor protein p73)
